Organism: Homo sapiens
Source: ChEA3 tissue library, urinary
Content: genes co-expressed with the factor in samples of this tissue

Co-expressed genes (300):
PNPLA2, CLDN9, PTPRF, KRT8P36, NUP210, KISS1, B4GALT1, CST6, CTD-2278I10.6, RAF1, SLC37A2, FGFRL1, RP11-760D2.10, CPA5, PTCHD3P2, C3orf36, ST14, CPA4, PPDPF, HK2P1, PIEZO1, HSD3B1, TEAD3, RPL32, KRT7,
GRIN1, MKRN2, AC098831.4, EEF1A1P5, KRT8P49, CLCF1, CBY3, CGB5, EPHA2, INS-IGF2, MROH6, RP5-862P8.3, OR7E108P, RP11-350O14.18, GPRC5A, RNF225, RNF39, OR7E129P, AREG, TGFB1, OR10H1, HTATSF1P2, RP11-805F19.4, KRT18P51, OR7E24,
SLCO2A1, H2AC10P, RP11-126F18.2, RP11-104G3.7, RP11-259P6.3, RP11-831H9.11, SEMA7A, LASP1, MYD88, BCL9L, AC018738.2, RP11-137J7.3, SERINC2, EIF4A1P4, TAF7L, KRT8, TMEM63B, PXDC1, RXRA, OR7E83P, RP11-402P6.12, IRF7, KRT8P17, RELA, UBQLN4P1,
BRPF3, ZSWIM4, SRIP3, KRT18P28, RP11-184C23.1, RP11-49I11.2, PCNX3, KRT18P19, MAST2, OR7E91P, MYO9B, LRRC26, ZMIZ2, HMGA1, KRT8P8, KCNS1, GS1-124K5.12, DLGAP4, HMGA1P1, ACKR2, ADCK5, KRT19P1, TICAM1, SLC35D3, SPACDR,
RP11-386G11.11, RNF223, COX6A1P2, CPSF4L, CGB8, PRKD2, SBNO2, EZR, TLCD1, PACS1, ZBTB7A, KDM2A, CRTC2, RP11-561N12.5, RP11-51L5.7, ZC3H3, TMEM190, DAMA-236L13.20, CPNE1, SEPTIN9, CCDC177, SKIC2, PTGES, RPS10P27, SYVN1,
DPP9, IGKV1OR2-1, PHLDA2, DYNLT4, MUC4, AC005722.4, TMEM259, ALOX15, FTLP14, PLCB3, TNFRSF21, TRAPPC14, SLC35E1P1, ZDHHC12, FZR1, PLAUR, CC2D1A, ELF4, CIZ1, SYT12, SLC10A3, LIF, UBALD2, CPSF1, LHB,
CXorf49, CXorf49B, EEF1GP1, CRYBG2, ELOVL3, ADAM8, PEG10, RP11-174O3.1, KRT83, FSTL3, PIGT, LLFOS-48D6.2, RP11-762B21.5, KRT8P48, CALHM2, FOXP4, KPNA7, MAP7D1, RP11-136C24.3, LDHAP3, PIM1, PEDS1-UBE2V1, ZNF165, TINAGL1, KB-226F1.4,
DDA1, OR7E110P, LSR, ABCA7, LRFN4, RP11-187C18.4, CEBPB, RP11-1166P10.1, SPATA2, AP2A1, RP11-277I20.3, KRT18P23, OR7E62P, AC090498.1, ITPR3, AC005077.8, B3GNT9, REXO1, STXBP2, USP20, ACTN4, EML3, CTD-2207O23.10, HEXIM1, FPGS,
MARK2, LPAR2, UCKL1, TYRL, RP11-321N4.5, TACSTD2, SLC9A1, PIP5K1C, CEP170B, INTS1, MRTFA, SMC1B, FLII, RCE1, F8A1, DVL3, SEC16A, RP13-235E23.1, CLMP, ATF6B, ATG2A, PPP6R1, MEX3D, CDC20, STK35,
MED15, XAB2, TOR1B, MED25, TNK2, RAB25, TRIM80P, FA2H, OR7E22P, RCOR1, BICRA, PLXNA3, WNT10A, TTC7A, ARHGAP23, KLC2, CDKN2A, SUMO1P3, IER3, KRT8P21, SACK1H, FBXL6, S100A5, TNPO2, DDX11L2,
SLC1A3, CGB7, RASD2, ABHD16B, LY6E, SLC35B2, TRAF4, MAPK13, IRF3, ARHGAP39, CLSTN1, LARP1P1, HSF1, SLC2A1, PTGS2, CDC42EP4, GRK2, PLEKHN1, RP11-757F18.3, PTPN23, KRT18, NACC1, TUBB4B, JAG2, PITPNM1,
CLIP2, ITPK1, RP11-77K12.1, GPR150, MKNK2, LAMP1, EEF1E1-BLOC1S5, RPL28, PRR36, TAF10, SLC27A4, UNC13D, RNF31, TMA16P1, MLLT1, SCRIB, KLF14, CTSZ, GIT1, CTB-60B18.22, RP11-314N13.10, LRCH4, MMP19, B3GALT4, ZNF890P

Transcription factor: PPARD (peroxisome proliferator activated receptor delta)
